Organism: Homo sapiens
Source: Probes & Drugs

Targets (4):
- AMPC: biochemical pActivity 5.4
- GAA (alpha glucosidase): biochemical pActivity 4.55
- MAPT (microtubule associated protein tau): biochemical pActivity 5.35
- TP53 (tumor protein p53): biochemical pActivity 6.35

Compound: PD232650
